GO term: rRNA (adenine-N6,N6-)-dimethyltransferase activity
Species: Mus musculus
Database: Gene Ontology annotations
Description: Catalysis of the dimethylation of two adjacent adenine residues in a rRNA, using S-adenosyl-L-methionine as a methyl donor.
Identifier: GO:0000179
Synonyms: 18S rRNA dimethylase activity; dimethyladenosine transferase activity; S-adenosylmethionine-6-N', N'-adenosyl(rRNA) dimethyltransferase activity
Parent terms: is a N-methyltransferase activity; is a rRNA (adenine) methyltransferase activity
Child terms with annotated genes: 18S rRNA (adenine(1779)-N(6)/adenine(1780)-N(6))-dimethyltransferase activity (1)
Aspect: molecular function
Evidence codes: IBA biological aspect of ancestor; IEA electronic annotation; IMP mutant phenotype; ISO sequence orthology

Genes annotated directly (3):
- Tfb1m (transcription factor B1, mitochondrial): enables, IMP PMID:19356719; IEA; IBA; ISO
- Tfb2m (transcription factor B2, mitochondrial): enables, IEA; IBA
- Dimt1 (DIM1 rRNA methyltransferase and ribosome maturation factor): enables, IEA; IBA; ISO
